Golgi membrane (GO:0000139)
Sus scrofa, miEAA, GO Annotations indirect mature

microRNAs (1):
- ssc-miR-199a-5p
